Organism: Homo sapiens
Source: Harmonizome dataset Allen Brain Atlas Prenatal Human Brain Tissue Gene Expression Profiles
Set type: tissue
Association: gene-tissue associations by differential expression of gene across tissues
Measurement: gene expression by microarray

High expression (1129):
TMED6, PRIMA1, NTRK1, LOC200726, SLC25A1, OR8A1, C12orf75, TINCR, HESX1, XYLT2, COX17, TAL2, NGFR, IL15, TEX44, INPP4B, CD8B, LHX8, ZAR1, KISS1R, HLA-DQA2, TXNL4A, CNGB3, KRT80, TLE2,
HTR1E, UROS, ZIC3, SLC5A7, ECEL1, EXOC3L2, KCTD14, SLC10A4, POLR2L, FABP6, SLC17A8, TDRD6, CLEC18B, FRMPD1, DGCR6, SCLY, DGCR6L, STN1, ZCCHC17, SYNE4, GSG1, CLTCL1, ELMO3, AIRE, ABLIM2,
MSRB2, COCH, CCR10, TRMU, ASIC2, NIPAL3, LINC00207, TTC39A, CHRNA4, SLC12A1, SV2C, LOC388882, DSCR8, CLEC18A, F10, DAPL1, C1orf122, TXLNB, NICOL1, PLA2G3, TCTA, GAS8-AS1, NMS, GNA15, PODNL1,
TRPC3, DUSP3, ALDH4A1, NPAP1, FLVCR1-DT, NPPC, SAMD14, INF2, RBP4, TRAPPC2L, FRZB, CRABP2, SYT1, CRABP1, CPPED1, ACHE, AVEN, STEAP3, LOC100289143, NGB, TUBA8, ELAVL2, NEIL2, ATOH7, HRAS,
CHRNA3, CDH22, SLC25A13, MICOS10, MLNR, LGI1, CORO6, GCK, HES4, TNIP3, TSPAN33, RASSF7, GAL3ST1, PRSS56, ACLY, KCNH6, SDSL, NUDT16L2P, ZMAT4, PDHB, SDCBP2, CLDN3, SLC25A15, CBFA2T3, ASIC4,
KCNAB2, KRTAP10-12, TMEM191B, POU2AF1, ASL, CYP2S1, AMIGO2, KCNJ12, LINC00305, SSTR3, DUSP26, RTN3, KRT9, CHRM2, ANO2, PERP, CGREF1, S100A6, HLA-DOA, LYPD1, THBD, NEU3, FXN, COX8A, CIMIP2A,
IRF4, MAP1LC3BP1, NECAB2, NOP10, SH3BGRL2, CETN1, RETREG2, SAMD11, KRT86, NDUFS8, CPLX2, MZT2B, SMTNL1, HK1, ZNF672, DEF8, HOXC4, BAD, SVOPL, ZSWIM7, MAT1A, TSPAN4, PARP6, DUSP15, PHKG2,
TMEM132E, LOC100131482, YKT6, LOC285074, AMN, DNPEP, UBE2F, RBMS1, GYG1, GFUS, GAREM2, CLGN, HLA-DQA1, GPX4, DGCR5, SYK, KLKB1, FAM219A, ADM5, COPS9, ADAM2, KCNK13, RADX, SLC25A39, TENT5A,
CACNA2D2, LINC00839, TRIM49B, RET, CTXN2, NFE2L1, EBF4, TMEM147, ULBP1, CNN1, ATP5F1EP2, PP14571, GRIK4, SLC25A27, LRCH4, FDPS, ADARB2-AS1, URB1-DT, SUSD2, MAP1LC3B, ATOX1, DDX11L5, MAN1B1-DT, ISL1, PUSL1,
CITED1, SLC44A3, TLDC2, KLHDC8B, IFI27L1, APEH, MEDAG, BAIAP2L2, LOC155060, FDX2, ATXN3, CFAP144P1, L3MBTL2, MRPL52, TAC3, PYY2, SYT15, POLR1HASP, TBCB, MAP1LC3A, TNP2, DRD2, SLC5A10, MRPL27, LYZL1,
ASB4, SLC7A14, ENO2, AP2A1, TNS1, PLEKHJ1, CDH19, LOC729739, COL6A3, NENF, LYPD6B, IGSF10, MRPL12, RRP36, PLEKHM3, CCNE1, ATP5MC1P5, TTPAL, FFAR3, PEX39, PIPOX, TRIM49, AVPR2, HCFC1R1, NME3,
LOC441052, ENGASE, CTXN3, OAZ3, MTHFS, KCNQ4, ARHGEF37, GNRH1, COMMD5, GTF3A, CSNK1G2, OR2T33, WASH3P, RBKS, GLT1D1, SH3BGRL3, EPHA5-AS1, TPCN1, CYP11A1, CREB3L1, LGALS13, SLC26A11, ENTPD6, MFSD12, MIR22HG,
EPHA8, FUT8, FGF19, LOC645166, AKR1B10P1, COX6A2, TRPM2, LAMTOR2, PNLDC1, SPAG4, ALKBH6, PRRT4, ERICH2, MDGA1, UNC5B-AS1, MYH7, SFTA3, PRDX5, COL24A1, HES7, TPRG1L, SOS2, TPTE2P1, ACYP2, POLR2I,
CD320, ENTPD4, RSPO4, CPLX4, CADM2, FUT1, RGS7BP, XCR1, FAM226A, KLK13, STAR, PGBDF, PDZD11, OAZ1, CADPS, MOSPD3, HCP5B, FERD3L, NFIC, MYADML2, ISM2, HTR4, ALDOA, TLN2, S100A13,
NEURL3, BAG1, LINC00886, PPP4R4, NDUFA8, PIN1, THRSP, RASL10B, PEX26, COPS6, REEP2, RIMKLA, SCN7A, RASSF5, C3orf18, PIK3R3, RPGRIP1, EPHX3, TTC7B, CACNA1B, TTC38, ARHGAP22, TUBA3C, PHLDA3, MFGE8,
ZDHHC7, PFDN6, CDH7, FADS6, VAT1, PNKD, NUPR2, MEIS3P1, MSLNL, CLTB, LOC100128364, MYPOP, TLE6, OCEL1, UQCR11, RHBDD3, CALB1, MUC3A, KANK4, ADSS1, TATDN3, HSD3B7, WNT10A, FKBP2, HSBP1L1,
CORT, ASB16-AS1, HSD11B1L, PGAM1P5, DYNLT3, UQCR10, CEACAM21, TMEM120A, MYBPC2, ASB2, ERN2, NDUFA13, CBY3, ANKRD29, KCNC2, TM7SF2, FZD5, IL21R, ALPG, SATL1, DES, RAB3B, LOC440934, ZNF648, TUT1,
CSPG4P2Y, PCBD1, PDGFB, RHOF, LOH12CR2, GFRAL, FBXL16, TVP23A, PACRG, KRT28, CHGA, TMEM235, NKAIN3, ARID3A, PYCR2, SMCR8, LINC00319, TMEM219, CLCN5, CASTOR1, FNDC10, ACSF3, TMEM134, SDS, SHISAL2A,
SYCE3, LIMK1, PSME3, TMEM277P, ST6GALNAC6, FGD5, PRICKLE4, AIFM2, MPPE1, RGS11, FAM3B, CYB5R3, SLC2A8, OR11A1, LGALS16, OR2H1, IL9R, LOC340085, CFTR, FAM241B, METTL5, HSD17B2, TACR1, RINL, IGSF22,
TRH, ENTREP3, ARHGEF15, FGG, COL25A1, NUDT18, ICMT, TMEM151B, SLC5A6, SLITRK6, RHO, OR10H2, BRINP1, CNTNAP1, FAM174A, ADAM23, OR10H1, AGPAT1, GRB7, PPL, DICER1-AS1, LOC339059, RRH, TUBG1, VWA7,
LINC03042, VEGFB, CIB2, PSMG3, EGFL6, ARL2, OGDHL, SRA1, LIN7B, CLPP, NDUFS6, HMBS, CHRNB2, ZNHIT1, STK25, MRPL41, ATXN1L, SLC6A19, ECHS1, MRPL28, CTRC, ACOX2, MRPL2, TMEM191C, TSPAN17,
TPI1P2, GPR143, BICRA, ZC4H2, C1orf74, NXNL1, TMEM50B, GNG3, HLA-DQB1, TRIM51G, CRYBB3, TMEM272, MIR7-3HG, DUSP22, DLAT, P2RX5, CD101, LGALS8-AS1, ZAR1L, LOC339352, TMEM143, QPCT, TBC1D24, BOLL, PDRG1,
PGAM1, CHADL, MRGPRD, LIME1, TSACC, CEACAM20, LZTR1, CAPS2, DDC, TRIM51EP, SLC37A1, ERP29, LHFPL4, KRT72, CEACAM4, SLC7A4, MESP2, ACSM2A, TAPBP, PLAC4, RP9P, CDK5R2, INSYN2A, MRPS25, KRT81,
MAPDA, PDE11A, B3GNT4, SLC7A7, LOC284648, RUNX1-IT1, AP3S2, DNAAF1, TMEM255A, LOC729680, TPD52L1, TEX56P, FBXL19, GUK1, TGM2, LOC100129935, RTP1, MINDY2, THEM4, RARA, IKBKG, SCO2, SLC25A23, RILP, TMEM229B,
CPNE5, FHIT, WFDC1, PWWP2B, LRRC26, LZTS3, MT1H, PCDHGC4, LIMK2, DPM2, HAGHL, DPP7, DNAJC19, NKX6-1, AMTN, PRXL2B, DBH, ACOT13, LGALS14, NEDD8, LOC100128239, OR51Q1, MDGA2, TBC1D3P5, SLC22A1,
MINAR1, HYAL3, ASB6, HAGH, VPS9D1, LOC100289361, PDXK, RNF7, LOC100128775, PLXDC1, ATP6V0B, PKM, SNPH, CDKN2D, EYA2, ATP8B4, MRPS34, KLK5, ASH1L-AS1, SERPINA6, PEAR1, LYPD6, SPATC1L, NOP56P2, CNGB1,
PLEKHA1, SEMG2, TP53TG1, KLHL12, NDUFV2, MT1A, ALDH2, PTPN18, CLPSL2, RASEF, SLC2A13, LOC100129361, COPRS, EPDR1, TMEM175, PEDS1, EPS8L2, VAMP2, PTS, COX5A, RWDD2B, SHISA3, TUBA4A, DMWD, PLA2G1B,
RFPL1, OR4D9, MRPL55, MGA, ZFPM1, CISD3, LCE2D, FSTL3, WDTC1, LOC100128288, MESP1, LYRM9, RPH3A, CAMKMT, PSENEN, RCAN3, VSTM2A, LY6H, SLC48A1, TMEM208, SCGB3A1, SPIN2B, GPR45, RTL4, SPHKAP,
PGAM4, IQCF3, LYPD5, LOC100131582, TBC1D22A, SNTG2, STAT6, PTPRA, CRTC1, CREBL2, OR2B11, OIP5-AS1, LONRF3, ATP5MC3, DIPK1B, SMCR5, GGH, ZPLD1, KRTAP2-4, OPA3, OAZ2, ERCC2, PALM2AKAP2, PSMC1, LOC100130691,
ZIC1, ATP5F1E, POLD4, SLC1A4, NMNAT1, UQCC2, TMEM191A, PGAP6, CITED4, CNR2, NAA38, UBTD1, BAG2, NDUFA3, SELENOM, ATP5MK, SLC22A17, CDS2, SIX3, COL17A1, LHB, CNTNAP4, C19orf12, LOXL1, WFDC10B,
SERHL, DRD5, RAB1B, STAC, SLC46A2, GAMT, KLHDC9, CALY, EVPLL, GRN, SMIM22, NQO1, SYTL2, DEFB4A, GFRA4, CLN8, ATP5ME, TNFSF13B, MT1E, SETD9, LDHD, CHGB, MT1B, CEND1, ZIC4,
C8G, PHPT1, REEP6, LGI3, SPOCK2, MVP, F12, PRSS30P, GPR156, CA11, FKBP1B, PNMA5, RASGEF1A, PRR5, TXNDC17, PSMB11, HTATIP2, VCY, MORC1, NCAM2, SYN1, MPV17L2, CT47A11, LYNX1, SPIN2A,
PFKP, KCNH4, ACOT8, PDE1C, P2RX6P, LOC150519, PIGH, SYP, EDIL3, ENTPD2, PCBP3, NXPE1, SARDH, SPRN, TRPM4, EFNB3, BSCL2, LARS2, LHX6, SLC6A11, MT1M, LINC00847, AUH, NHERF2, MYEOV,
ZDHHC16, METTL26, ASPSCR1, RTBDN, POPDC2, SULT1A4, FAM209A, TBXT, MT1L, NDUFB10, LINC00482, LRRC38, LOC113230, TRAPPC5, GGCT, DFFA, RASGRP4, NDUFB7, TCAP, HRH1, LINC-PINT, RIPOR2, C10orf53, TBC1D10B, CHCHD10,
ATP8B3, ZFYVE28, CACNG4, ATP6V0C, ZNF385A, CPNE9, TMEM160, ZAN, OR5B21, CYSTM1, MRPS26, HLA-DQB2, LAMB3, URAD, FNDC11, GATD3, STPG1, ZFYVE21, GALNT11, NDUFS7, MEPE, PRPH2, MAP3K6, TIRAP, FAM185A,
BABAM2, LCE1C, CCDC196, TSTD3P, NAALAD2, IL10RA, HAR1A, NEGR1, GRK5, NDNF, CLUH, INHBC, ATP1B3, BAIAP3, PACSIN2, COX7C, RHBDL1, ABHD14A, NDUFV1, BMP8B, INAFM1, SULF1, ANTKMT, RNF167, ATP5F1D,
VAMP1, TP53I3, TTC19, SHROOM1, LRRC37A3, FLOT2, SSH3, MYL7, GRIK2, TLE5, HPRT1, NUDT19, DNAAF11, HINT1, NDUFB8, LOC124685, CHRNA2, SH3BP1, FZR1, NKX6-2, SLC35G2, SYPL2, GARIN5A, PLEKHB1, NABP2,
SLCO3A1, RD3, DNAJA4, CCL24, POLM, NOS3, ZNF771, OLFM2, DHRS11, COL27A1, WDR37, C22orf42, PLCB4, YJEFN3, GPR6, N4BP3, RABIF, SH2D2A, STRA13, KLK10, OR5AP2, TPI1, S100A7, CYB5D2, DOCK3,
IL2RB, CYP11B1, SPRING1, LCE3E, LAMTOR4, LOC151174, MEAF6, WFDC12, CCL21, CABP5, CSDC2, KRTAP6-1, SFXN1, USP18, ACO2, EPS8L1, DENND2A, HBEGF, NAA10, ACTRT2, MAPK4, PRSS47P, HMOX2, ACAA1, MGST3,
SURF2, POTEE, PLSCR5, SMIM10L2A, NPPB, FAM187B, RESP18, FCER1G, PPCS, CPLX1, PAGE2B, STMN3, IRAG1-AS1, PHETA2, AGMAT, PPP2R5B, NTN1, OR2H2, HDAC11, AKIRIN1, PFKFB2, IFITM10, FAM86JP, GJC2, MT1G,
TXN, SHISA4, MRGPRX4, COMMD9, TUSC2, PTGER1, MRPL20, POLR2A, TRIM68, OPRM1, TRAPPC12, CLEC2L, ASPH, TBC1D9B, MBD3L3, CNST, ZNF804B, DXO, CBLL2, TMUB1, CLDN11, BFSP1, CFC1, TMTC2, ABTB3,
RTL8C, NUDT22, GREB1, NHERF4, RELT, XKR6, SLC6A1, MMP21, TMEM86B, EML5, CGA, BLCAP, SLC67A1, LINC02693, S1PR3, FLJ45513, ORM1, GALNTL6, SLC33A2, CNFN, LOC100287525, ZDBF2, ARVCF, LRRC28, CYP4Z1,
SNCG, SLC24A2, ZNF579, EML2, ATP6V1A, VSX2, RXRG, MYO5BP2, HCST, TAAR5, FAM219B, DEMA1, SCGB1D4, SOX30, JADE3, PIP5KL1, OR2T1, POC5, TMEM144, KCNK3, LINC01549, PIN1P1, GABBR1, HOXA11, PPOX,
CATSPER2P1, ABCG8, FXYD6, SLC7A10, CCNYL1, ZNF521, LUZP2, TEX38, LRRC3B, PRMT2IP, CYP4X1, SPHAR, OPTN, BIN1, MGAT5, NSG1, PRADC1, NDRG4, GUCY2C, LINGO3, GALNT9, STRN4, LOC100128164, SEC11C, LRRC41,
GC, RNF207, TMPRSS9, AGRN, RNF125, C1orf50, RITA1, FBXO2, LOC283683, NDUFAF1, HLA-DPB2, PTPRF, SOD1, ARHGAP26, GPR39, ASMTL, S100Z, FAM43A, CALB2, ICMT-DT, TMEM52, RABAC1, ZNF814, TARBP2, TMEM126B,
OR6N2, FBXO9, MT1F, PSCA

Low expression (469):
POLR3B CASP3 ODAD4 B3GNT5 CCDC34 MLLT3 LRP6 ZNF292 TESK2 ZNF280D CDYL RPA4 WRN RDH5 RPS6KA3 NSMAF AXIN2 INTU ARL13B PARP16 EIF3M BUB3 ZNF24 GPAM SERBP1
NUDT4B CENPI STIL ANP32A RBBP6 SPDL1 ZNF22 RPS6 TET1 SEC63 SETBP1 RFX3 EEF1AKMT2 EIF4B SRFBP1 TARDBP STK10 CEP76 LAPTM4A SNHG1 ATP1B1 HNRNPC ARID4A NUP35 TENT2
CSTF1 NOP53 PCM1 PDXDC1 GRXCR1 RPL4 PIGN WAC TRPM7 ZIK1 KANSL1 SLAIN2 IGSF9 INTS10 NIFK FMR1 TPT1 KIF27 RPL6 JMJD1C SRCAP DOCK2 PNISR DENND4A SMCHD1
UBTD2 FBXO32 KMT2A NPAT TMEM87A CSRP2 SLAIN1 TOP1 SYNJ2BP LBR RPL3 MCU CDC40 DEK SMYD4 PNN NUDT4 FGD4 CBFA2T2 HDAC9 CNOT2 ZNF3 USP3 CREBRF FRMD4B
JUN DMXL1 ZNF14 GATAD1 RPL5 MYB MAML1 SERTAD2 KMT2E PLRG1 CTAGE4 RBM14 C2orf68 CNOT4 ANGPTL5 HADH PRPF38B LOC440311 PBX1 TRPC5OS DHX40 TRMT61B WDR33 EEF1A1P12 SNW1
MON2 ZNF564 MCMBP ZNF433 PPWD1 KDM5A LOXL3 MS4A2 SMAD4 SFSWAP VEZF1 LIPE EPC1 HNRNPA1 TRIT1 NDC1 TGS1 LMO7DN SOX4 UBR2 RPL3P2 TFAM AGO4 DDX46 DDX50
TEKT3 EDEM1 CERKL IARS2 TOP1P2 IKZF4 CDC26 PRIMPOL ARRDC3 ANKRD26 RPIA PSIP1 CHD1 ZEB2 MNAT1 PAXBP1 ZBTB14 NOL8 CYFIP1 PLEKHA3 CXorf38 ZSCAN26 BRIX1 TXNDC15 LOXL2
ZNF638 ASB11 ERGIC3 LZTFL1 REL SPDYE1 FAM107B DENND4C CARD18 SERPINB4 RPL7 EXOC3L4 GTF3C2 KLF11 KAT6B BTG1 ZBED5 IPO5 NPM1 RPL23AP32 EPG5 GPALPP1 FAM177B PDCD7 LOC649330
PRPF39 SIPA1L2 KDM6A RCOR1 GOLPH3 IGDCC3 FLJ42393 INTS9 SLC35F1 MYO1D MACROD1 CAMP SUDS3 CDAN1 TIFAB RBM12B AICDA AMOTL2 CNOT6 LATS1 AIMP1 POGZ LTV1 ZBTB35 TRAF6
EHMT2 HNRNPR KIAA1210 IFT38 NONO FXR1 SMARCC1 CFAP47 CD2AP THUMPD2 ARGLU1 WDR19 RSPRY1 ZBTB2 BOC PRKCSH CYP3A5 ARHGEF2 EPC2 SEH1L GON4L LTBP3 SINHCAF MAGOHB ZNF451
ARID4B RSAD2 ALS2 ZNF92 CRTC3 MAP3K8 RPS27A SNAI3 ST3GAL1 TSNAX NUFIP1 SLC38A9 C7orf57 RSRP1 SPATA22 ZFAT GTF2F2 GPBP1 BSDC1 DMRT1 GALNT8 ESCO1 AGXT2 NUP107 PTPRC
QTMAN TRIAP1 ZNF45 MED17 SF3B1 MRE11 ZNF286A PPM1D ROCK2 SPRY2 MIR124-1HG CIMAP1B IFT81 PDE12 BMS1P1 RPL10P1 PABPC1 RSBN1L UBA5 RMP64 MAP2K6 ADGRL2 RPAP2 CCBE1 MOB1B
BCL2 CDC7 CADM1 IGF2BP3 YTHDC1 FIGNL1 SSRP1 CDC5L HACL1 AURKC DDX5 FANCF ZNF397 FUT4 SYF2 TOGARAM1 RPL21 RPL11 SPDYE5 ALMS1 NUP160 HNRNPDL DMRTB1 MAP3K7 USP36
PRIM1 LSM14A ANP32CP NUMA1 PRPF40A FKTN COL9A2 EYS THOC2 IZUMO1 PCID2 RBMX TTF2 KIAA0586 BCL2L11 CSPP1 LINS1 CCDC142 EIF3F LOC401805 ZNF565 CPSF4L STK4 IDO2 ZNF7
LRRCC1 CXCR4 HTATSF1 BTAF1 CUBN CNOT8 CEP44 APOBEC3A ACVR1 ASB7 PTBP3 RBL2 LOC390282 ANKRD19P TXNL4B HNRNPA1P33 HPS5 MBTPS1 EFCAB3 SNCAIP ADGRG6 DCAF13P3 HNRNPA1L2 WDR43 NETO2
SP4 CCDC66 C12orf57 IMPG1 UNG UTP25 TOP2B NBPF1 EMSY NUP62 SMAD1 AGAP2-AS1 EIF3L EZH2 PCDHB7 ITPKA TRAPPC8 TOX3 GBGT1 EIF3E IVNS1ABP DCP1A PHF21B AKAP13 LEUTX
ZNF211 P2RX1 TMEM138 IGFBP2 CCDC158 ZNF551 TOP1MT APPBP2 KCNMB3 AKAP9 CHD2 KBTBD12 NEK9 ZNF384 CLEC2D CC2D2A POGLUT2 TRIM33 ZC3H4 KLHL9 SPAST ZNF136 NR2F1-AS1 TXNDC12 ZNF398
HBS1L SYCP2L LINC01249 ZNF146 NOA1 ZNF518B SIRAL1 PELI1 FZD1 PRDM10-DT ABCC3 CCDC134 LOC100289026 RPS3 SLTM RBBP4P1 AGO2 RIPOR3 TTLL5 DHX29 OR2A9P RNU12-2P KHDC4 RPL13AP6 BAHCC1
PTK7 RBAK SHPRH PPP4R3B OR4C11 SUN2 MGC27382 DACT1 PCDH18 ZNF430 ST3GAL6 ZNF598 ABCB8 PAPOLA ZNF253 MIAT RASL11B TOE1 STAU1

Gene list: basal nucleus of Meynert
A group of neurons in the basal forebrain that has wide projections to the neocortex and is rich in acetylcholine and choline acetyltransferase. It undergoes degeneration in paralysis agitans and Alzheimer's disease. (BRENDA Tissue and Enzyme Source Ontology, BTO_0001480)
